resistance to chemicals: increased (citral) (part 1 of 2)
Saccharomyces cerevisiae S288C, Saccharomyces Genome Database phenotype annotations

Parent terms: is a resistance to chemicals: increased

Genes whose perturbation gives this phenotype (590):
- DAL4: null, systematic mutation set PMID:38790757
- PHO8: null, systematic mutation set PMID:38790757
- GEP3: null, systematic mutation set PMID:38790757
- TCB1: null, systematic mutation set PMID:38790757
- SNX3: null, systematic mutation set PMID:38790757
- YET1: null, systematic mutation set PMID:38790757
- YHR131C: null, systematic mutation set PMID:38790757
- TOR1: null, systematic mutation set PMID:38790757
- THI72 (thiamine transporter): null, systematic mutation set PMID:38790757
- SMF2: null, systematic mutation set PMID:38790757
- YJL070C: null, systematic mutation set PMID:38790757
- SFG1: null, systematic mutation set PMID:38790757
- YJR084W: null, systematic mutation set PMID:38790757
- EAF7: null, systematic mutation set PMID:38790757
- PMU1: null, systematic mutation set PMID:38790757
- AVT1: null, systematic mutation set PMID:38790757
- ECM12: null, systematic mutation set PMID:38790757
- ATP10: null, systematic mutation set PMID:38790757
- CIS3: null, systematic mutation set PMID:38790757
- FKH2: null, systematic mutation set PMID:38790757
- YNG1: null, systematic mutation set PMID:38790757
- PAU4: null, systematic mutation set PMID:38790757
- HIS3: null, systematic mutation set PMID:38790757
- PIN2: null, systematic mutation set PMID:38790757
- FYV6: null, systematic mutation set PMID:38790757
- GRE3: null, systematic mutation set PMID:38790757
- SRX1: null, systematic mutation set PMID:38790757
- ERV25: null, systematic mutation set PMID:38790757
- OAR1: null, systematic mutation set PMID:38790757
- TOM6: null, systematic mutation set PMID:38790757
- OSM1: null, systematic mutation set PMID:38790757
- IRC23: null, systematic mutation set PMID:38790757
- MIN4 (Min4p): null, systematic mutation set PMID:38790757
- SDH1: null, systematic mutation set PMID:38790757
- CYB5: null, systematic mutation set PMID:38790757
- RAS2 (Ras family GTPase RAS2): null, systematic mutation set PMID:38790757
- SDD1: null, systematic mutation set PMID:38790757
- RBL2: null, systematic mutation set PMID:38790757
- KTI12 (Kti12p): null, systematic mutation set PMID:38790757
- STL1: null, systematic mutation set PMID:38790757
- PGM1: null, systematic mutation set PMID:38790757
- SBA1: null, systematic mutation set PMID:38790757
- HMG2: null, systematic mutation set PMID:38790757
- DPH2 (2-(3-amino-3-carboxypropyl)histidine synthase): null, systematic mutation set PMID:38790757
- RNH201: null, systematic mutation set PMID:38790757
- YLR363W-A (uncharacterized protein): null, systematic mutation set PMID:38790757
- APJ1: null, systematic mutation set PMID:38790757
- TOK1: null, systematic mutation set PMID:38790757
- ISW2: null, systematic mutation set PMID:38790757
- RAD27: null, systematic mutation set PMID:38790757
- NPP2: null, systematic mutation set PMID:38790757
- YHS7: null, systematic mutation set PMID:38790757
- GLO4: null, systematic mutation set PMID:38790757
- CEX1: null, systematic mutation set PMID:38790757
- PAC2: null, systematic mutation set PMID:38790757
- CAR2 (ornithine-oxo-acid transaminase): null, systematic mutation set PMID:38790757
- NEM1 (Nem1-Spo7 phosphatase catalytic subunit NEM1): null, systematic mutation set PMID:38790757
- HXT8: null, systematic mutation set PMID:38790757
- BCK1: null, systematic mutation set PMID:38790757
- VTS1: null, systematic mutation set PMID:38790757
- VAM10: null, systematic mutation set PMID:38790757
- TIM18: null, systematic mutation set PMID:38790757
- TPH3: null, systematic mutation set PMID:38790757
- NSG1: null, systematic mutation set PMID:38790757
- TOM71: null, systematic mutation set PMID:38790757
- STB6: null, systematic mutation set PMID:38790757
- ECM25: null, systematic mutation set PMID:38790757
- MSC7: null, systematic mutation set PMID:38790757
- SFB2: null, systematic mutation set PMID:38790757
- HES1: null, systematic mutation set PMID:38790757
- MKT1: null, systematic mutation set PMID:38790757
- DDL1: null, systematic mutation set PMID:38790757
- TSA1: null, systematic mutation set PMID:38790757
- PTM1: null, systematic mutation set PMID:38790757
- RFM1: null, systematic mutation set PMID:38790757
- ARP1: null, systematic mutation set PMID:38790757
- GTA1: null, systematic mutation set PMID:38790757
- HAL5: null, systematic mutation set PMID:38790757
- STE12: null, systematic mutation set PMID:38790757
- YLR412C-A: null, systematic mutation set PMID:38790757
- ASH1 (DNA-binding transcription repressor ASH1): null, systematic mutation set PMID:38790757
- NAM2: null, systematic mutation set PMID:38790757
- HIR2: null, systematic mutation set PMID:38790757
- MST1: null, systematic mutation set PMID:38790757
- MID2: null, systematic mutation set PMID:38790757
- CIR2: null, systematic mutation set PMID:38790757
- LCB3: null, systematic mutation set PMID:38790757
- COY1: null, systematic mutation set PMID:38790757
- PET127: null, systematic mutation set PMID:38790757
- PHO23: null, systematic mutation set PMID:38790757
- RAV1: null, systematic mutation set PMID:38790757
- NPT1: null, systematic mutation set PMID:38790757
- RRF1: null, systematic mutation set PMID:38790757
- SOD2: null, systematic mutation set PMID:38790757
- RPS7A: null, systematic mutation set PMID:38790757
- SNI445: null, systematic mutation set PMID:38790757
- MRPL31: null, systematic mutation set PMID:38790757
- NAT5: null, systematic mutation set PMID:38790757
- SPS19: null, systematic mutation set PMID:38790757
- LPL1: null, systematic mutation set PMID:38790757
- ISU2: null, systematic mutation set PMID:38790757
- IRC9: null, systematic mutation set PMID:38790757
- YAP1: null, systematic mutation set PMID:38790757
- RPL33B: null, systematic mutation set PMID:38790757
- ASG7: null, systematic mutation set PMID:38790757
- YAT2: null, systematic mutation set PMID:38790757
- ALF1: null, systematic mutation set PMID:38790757
- DIG2: null, systematic mutation set PMID:38790757
- CST9: null, systematic mutation set PMID:38790757
- YKL063C: null, systematic mutation set PMID:38790757
- SLF1: null, systematic mutation set PMID:38790757
- YKL070W (uncharacterized protein): null, systematic mutation set PMID:38790757
- TEF4: null, systematic mutation set PMID:38790757
- PSD1: null, systematic mutation set PMID:38790757
- FAT3: null, systematic mutation set PMID:38790757
- NIT1 (Nit1p): null, systematic mutation set PMID:38790757
- LST4: null, systematic mutation set PMID:38790757
- UBA4: null, systematic mutation set PMID:38790757
- LPX2: null, systematic mutation set PMID:38790757
- LTV1: null, systematic mutation set PMID:38790757
- HER1 (Her1p): null, systematic mutation set PMID:38790757
- PMT3: null, systematic mutation set PMID:38790757
- BAG7: null, systematic mutation set PMID:38790757
- SKA1: null, systematic mutation set PMID:38790757
- APN1: null, systematic mutation set PMID:38790757
- LAP2: null, systematic mutation set PMID:38790757
- OSW1: null, systematic mutation set PMID:38790757
- PXP1: null, systematic mutation set PMID:38790757
- VPS17: null, systematic mutation set PMID:38790757
- YOR097C: null, systematic mutation set PMID:38790757
- PEX1: null, systematic mutation set PMID:38790757
- MGM1: null, systematic mutation set PMID:38790757
- SQS1: null, systematic mutation set PMID:38790757
- ECM27 (Ecm27p): null, systematic mutation set PMID:38790757
- VAB2: null, systematic mutation set PMID:38790757
- NOP13: null, systematic mutation set PMID:38790757
- AIM26: null, systematic mutation set PMID:38790757
- RTT106: null, systematic mutation set PMID:38790757
- VMA4: null, systematic mutation set PMID:38790757
- VMR1: null, systematic mutation set PMID:38790757
- FRD1: null, systematic mutation set PMID:38790757
- RCF1: null, systematic mutation set PMID:38790757
- PEX29: null, systematic mutation set PMID:38790757
- DIA2: null, systematic mutation set PMID:38790757
- PDP3: null, systematic mutation set PMID:38790757
- ABP140: null, systematic mutation set PMID:38790757
- RAD17: null, systematic mutation set PMID:38790757
- YPS6: null, systematic mutation set PMID:38790757
- MZM1: null, systematic mutation set PMID:38790757
- YOR365C (putative flavin adenine dinucleotide transporter): null, systematic mutation set PMID:38790757
- MCT1: null, systematic mutation set PMID:38790757
- YHC3: null, systematic mutation set PMID:38790757
- SRL1 (Srl1p): null, systematic mutation set PMID:38790757
- RUP1: null, systematic mutation set PMID:38790757
- RMA1: null, systematic mutation set PMID:38790757
- TRM9: null, systematic mutation set PMID:38790757
- SUC2: null, systematic mutation set PMID:38790757
- RPS17A: null, systematic mutation set PMID:38790757
- SNU66: null, systematic mutation set PMID:38790757
- BUB3: null, systematic mutation set PMID:38790757
- LEU4: null, systematic mutation set PMID:38790757
- IES4: null, systematic mutation set PMID:38790757
- CRC1: null, systematic mutation set PMID:38790757
- SFM1: null, systematic mutation set PMID:38790757
- RDL2: null, systematic mutation set PMID:38790757
- ATG40: null, systematic mutation set PMID:38790757
- EDC3: null, systematic mutation set PMID:38790757
- YPT7: null, systematic mutation set PMID:38790757
- YOR289W (uncharacterized protein): null, systematic mutation set PMID:38790757
- SEI1: null, systematic mutation set PMID:38790757
- HOC1: null, systematic mutation set PMID:38790757
- COT1: null, systematic mutation set PMID:38790757
- HST3: null, systematic mutation set PMID:38790757
- YOR238W: null, systematic mutation set PMID:38790757
- YKL096C-B: null, systematic mutation set PMID:38790757
- IDS2: null, systematic mutation set PMID:38790757
- BUD7: null, systematic mutation set PMID:38790757
- TEP1: null, systematic mutation set PMID:38790757
- CPR7: null, systematic mutation set PMID:38790757
- SEY1: null, systematic mutation set PMID:38790757
- FMP41: null, systematic mutation set PMID:38790757
- DGK1: null, systematic mutation set PMID:38790757
- RSC2: null, systematic mutation set PMID:38790757
- VRL1: null, systematic mutation set PMID:38790757
- OCT1: null, systematic mutation set PMID:38790757
- YHR022C: null, systematic mutation set PMID:38790757
- RML2: null, systematic mutation set PMID:38790757
- VPS3: null, systematic mutation set PMID:38790757
- LIP5 (lipoate synthase): null, systematic mutation set PMID:38790757
- YNL146W: null, systematic mutation set PMID:38790757
- OCA2: null, systematic mutation set PMID:38790757
- SIA1: null, systematic mutation set PMID:38790757
- GUT1: null, systematic mutation set PMID:38790757
- NIT3 (putative hydrolase): null, systematic mutation set PMID:38790757
- PDE2: null, systematic mutation set PMID:38790757
- LSB6: null, systematic mutation set PMID:38790757
- PTK2: null, systematic mutation set PMID:38790757
- DAL1: null, systematic mutation set PMID:38790757
- ASE1: null, systematic mutation set PMID:38790757
- LHS1: null, systematic mutation set PMID:38790757
- IMD3: null, systematic mutation set PMID:38790757
- SSH4: null, systematic mutation set PMID:38790757
- YHR140W: null, systematic mutation set PMID:38790757
- YJL206C: null, systematic mutation set PMID:38790757
- MRPL38: null, systematic mutation set PMID:38790757
- MRPL4: null, systematic mutation set PMID:38790757
- STE13: null, systematic mutation set PMID:38790757
- ATG17: null, systematic mutation set PMID:38790757
- SYC1 (cleavage polyadenylation factor subunit SYC1): null, systematic mutation set PMID:38790757
- UNG1: null, systematic mutation set PMID:38790757
- AIM41: null, systematic mutation set PMID:38790757
- BBC1: null, systematic mutation set PMID:38790757
- SAL1: null, systematic mutation set PMID:38790757
- GRR1: null, systematic mutation set PMID:38790757
- RRG9: null, systematic mutation set PMID:38790757
- STE11: null, systematic mutation set PMID:38790757
- YNL165W: null, systematic mutation set PMID:38790757
- TAX4 (Tax4p): null, systematic mutation set PMID:38790757
- RAD52: null, systematic mutation set PMID:38790757
- AMK1: null, systematic mutation set PMID:38790757
- HEM14: null, systematic mutation set PMID:38790757
- RTT101: null, systematic mutation set PMID:38790757
- USA1: null, systematic mutation set PMID:38790757
- FDC1: null, systematic mutation set PMID:38790757
- YND1: null, systematic mutation set PMID:38790757
- IAH1: null, systematic mutation set PMID:38790757
- MRP8: null, systematic mutation set PMID:38790757
- MSC6: null, systematic mutation set PMID:38790757
- GMC2: null, systematic mutation set PMID:38790757
- APE4: null, systematic mutation set PMID:38790757
- TUL1: null, systematic mutation set PMID:38790757
- AKR2: null, systematic mutation set PMID:38790757
- CYT1: null, systematic mutation set PMID:38790757
- SRC1: null, systematic mutation set PMID:38790757
- NGK1: null, systematic mutation set PMID:38790757
- PAD1: null, systematic mutation set PMID:38790757
- APA2: null, systematic mutation set PMID:38790757
- ANP1: null, systematic mutation set PMID:38790757
- YOR292C: null, systematic mutation set PMID:38790757
- TMA16: null, systematic mutation set PMID:38790757
- MRP35: null, systematic mutation set PMID:38790757
- DCS2: null, systematic mutation set PMID:38790757
- KEX2: null, systematic mutation set PMID:38790757
- PEX27: null, systematic mutation set PMID:38790757
- MNN1: null, systematic mutation set PMID:38790757
- YML003W: null, systematic mutation set PMID:38790757
- AAT1: null, systematic mutation set PMID:38790757
- MDM35 (Mdm35p): null, systematic mutation set PMID:38790757
- YDR514C: null, systematic mutation set PMID:38790757
- IES2 (Ies2p): null, systematic mutation set PMID:38790757
- AVT3: null, systematic mutation set PMID:38790757
- ALE1: null, systematic mutation set PMID:38790757
- LPP1: null, systematic mutation set PMID:38790757
- FRT1 (Frt1p): null, systematic mutation set PMID:38790757
- VPS52: null, systematic mutation set PMID:38790757
- YKL162C (type II protein arginine methyltransferase): null, systematic mutation set PMID:38790757
- RAD33: null, systematic mutation set PMID:38790757
- VAC7: null, systematic mutation set PMID:38790757
- MRPL22: null, systematic mutation set PMID:38790757
- DCI1: null, systematic mutation set PMID:38790757
- EOS1: null, systematic mutation set PMID:38790757
- CAT5 (putative monooxygenase CAT5): null, systematic mutation set PMID:38790757
- YOR283W: null, systematic mutation set PMID:38790757
- MGS1: null, systematic mutation set PMID:38790757
- APE2: null, systematic mutation set PMID:38790757
- LSM12: null, systematic mutation set PMID:38790757
- YNL058C: null, systematic mutation set PMID:38790757
- ULS1: null, systematic mutation set PMID:38790757
- YKL033W-A: null, systematic mutation set PMID:38790757
- YPT35: null, systematic mutation set PMID:38790757
- PRY1: null, systematic mutation set PMID:38790757
- MNE1: null, systematic mutation set PMID:38790757
- PAL2: null, systematic mutation set PMID:38790757
- CUE2: null, systematic mutation set PMID:38790757
- ESBP6: null, systematic mutation set PMID:38790757
- WSS1 (metalloendopeptidase WSS1): null, systematic mutation set PMID:38790757
- YTP1: null, systematic mutation set PMID:38790757
- YNL108C: null, systematic mutation set PMID:38790757
- RPL12A: null, systematic mutation set PMID:38790757
- BUD8: null, systematic mutation set PMID:38790757
- MCR1: null, systematic mutation set PMID:38790757
- DAL2: null, systematic mutation set PMID:38790757
- HUA2: null, systematic mutation set PMID:38790757
- LAT1: null, systematic mutation set PMID:38790757
- DIF1: null, systematic mutation set PMID:38790757
- LAS21: null, systematic mutation set PMID:38790757
- PUT2: null, systematic mutation set PMID:38790757
- UBC11: null, systematic mutation set PMID:38790757
- RTC5: null, systematic mutation set PMID:38790757
- NOP16: null, systematic mutation set PMID:38790757
- SKI2: null, systematic mutation set PMID:38790757
- TAL1 (sedoheptulose-7-phosphate:D-glyceraldehyde-3-phosphate transaldolase TAL1): null, systematic mutation set PMID:38790757
- MHP1: null, systematic mutation set PMID:38790757
- ISC1: null, systematic mutation set PMID:38790757
- ART10: null, systematic mutation set PMID:38790757
